# Abnormal vertebral segmentation and fusion

Organism: Homo sapiens
Source: Human Phenotype Ontology gene annotations

Genes with this phenotype in their diseases (11):
- MEOX1 (mesenchyme homeobox 1): Isolated Klippel-Feil syndrome (ORPHA:2345, very frequent)
- FLNA (filamin A): Otopalatodigital syndrome type 1 (ORPHA:90650, occasional); Otopalatodigital syndrome type 2 (ORPHA:90652, frequent)
- GDF6 (growth differentiation factor 6): Isolated Klippel-Feil syndrome (ORPHA:2345, very frequent); Klippel-Feil syndrome 1, autosomal dominant (OMIM:118100, very frequent)
- CHN1 (chimerin 1): Duane retraction syndrome (ORPHA:233, frequent)
- FUZ (fuzzy planar cell polarity protein): Caudal regression syndrome (ORPHA:3027, very frequent)
- SALL4 (spalt like transcription factor 4): Duane retraction syndrome (ORPHA:233, frequent)
- FGD1 (FYVE, RhoGEF and PH domain containing 1): Aarskog-Scott syndrome (ORPHA:915, occasional)
- VANGL1 (VANGL planar cell polarity protein 1): Caudal regression syndrome (ORPHA:3027, very frequent)
- BMPER (BMP binding endothelial regulator): Diaphanospondylodysostosis (ORPHA:66637, very frequent)
- MAFB (MAF bZIP transcription factor B): Duane retraction syndrome (ORPHA:233, frequent)
- GDF3 (growth differentiation factor 3): Isolated Klippel-Feil syndrome (ORPHA:2345, very frequent)

Identifier: HP:0005640
Parent terms: is a Vertebral fusion
